Relations of Homo sapiens PYGL in curated interaction databases, through Pathway Commons

PYGL interacts with AHCY (BioGRID) [PMID 22863883]; ANXA5 (IntAct/BioGRID) [PMID 27173435]; APBB1 (IntAct) [PMID 24284412]; ARHGAP24 (BioGRID) [PMID 36168627]; AURKA (BioGRID) [PMID 32989298]; BAG1 (IntAct/BioGRID) [PMID 21988832]; BAP1 (BioGRID) [PMID 35446349]; BRCA1 (BioGRID) [PMID 26831064]; BRD4 (BioGRID) [PMID 31239290, 32416067]; CASP3 (BioGRID) [PMID 35831314]; CCNF (BioGRID) [PMID 36114006]; CFTR (IntAct/BioGRID) [PMID 26618866, 36012204]; COLGALT1 (BioGRID) [PMID 26344197]; COPS5 (BioGRID) [PMID 31950832]; DCAF4L2 (IntAct/BioGRID) [PMID 26186194, 28514442, 33961781]; DCAF6 (BioGRID) [PMID 36688959]; DUSP28 (BioGRID) [PMID 28675297]; EIF5B (IntAct/BioGRID) [PMID 27173435]; EMC1 (BioGRID) [PMID 27342126]; EMC2 (BioGRID) [PMID 27342126]; EZR (BioGRID) [PMID 22863883]; FBXW7 (BioGRID) [PMID 33658012]; FH (BioGRID) [PMID 22863883]; FKBP5 (IntAct/BioGRID) [PMID 25036637, 35271311]; GABARAPL2 (IntAct) [PMID 20562859].
PYGL interacts with GBE1 (BioGRID) [PMID 26344197]; GGCT (BioGRID) [PMID 35831314]; GPRASP2 (BioGRID) [PMID 33961781]; GRK2 (BioGRID) [PMID 35831314]; GSK3B (BioGRID) [PMID 30711629]; H2AZ1 (BioGRID) [PMID 22863883]; HK1 (BioGRID) [PMID 35831314]; HK2 (BioGRID) [PMID 22863883]; HMCES (BioGRID) [PMID 35831314]; HNF4A (BIND) [PMID 14988562]; HSD17B10 (BioGRID) [PMID 22496890]; HSD17B4 (BioGRID) [PMID 35831314]; HSD3B7 (BioGRID) [PMID 21988832]; HSPA8 (BioGRID) [PMID 32687490]; HSPB8 (IntAct/BioGRID) [PMID 32707033]; HUWE1 (BioGRID) [PMID 25147182]; IDH2 (BioGRID) [PMID 21988832]; IKBKB (IntAct/BioGRID) [PMID 21903422]; KCTD9 (BioGRID) [PMID 36055981]; LGALS9 (BioGRID) [PMID 31995728]; LRRFIP2 (IntAct/BioGRID) [PMID 30021884]; LRRK2 (IntAct) [PMID 31046837]; MC1R (BioGRID) [PMID 22863883]; MCM2 (BioGRID) [PMID 25963833]; MCM5 (BioGRID) [PMID 25963833].
PYGL interacts with MMGT1 (BioGRID) [PMID 27342126]; MYC (BioGRID) [PMID 29467282]; NHLRC2 (BioGRID) [PMID 30397336]; NR2C2 (BioGRID) [PMID 30463901]; NTF3 (IntAct/BioGRID) [PMID 26186194, 28514442]; OFD1 (IntAct/BioGRID) [PMID 26638075]; OGFOD1 (BioGRID) [PMID 22863883]; PA2G4 (IntAct/BioGRID) [PMID 27173435]; PDGFRB (IntAct/BioGRID) [PMID 35384245]; PFKL (BioGRID) [PMID 26344197]; PFKP (BioGRID) [PMID 26344197]; PGK1 (BioGRID) [PMID 26344197]; PITRM1 (BioGRID) [PMID 35831314]; PLEKHA4 (BioGRID) [PMID 31091453]; PLOD2 (BioGRID) [PMID 35831314]; PPP1CA (IntAct/BioGRID) [PMID 28330616]; PRKN (BioGRID) [PMID 35256949, 35509820]; PRNP (BioGRID) [PMID 36543142]; PSMB5 (BioGRID) [PMID 26344197]; PSMB7 (BioGRID) [PMID 26344197]; PSMC4 (BioGRID) [PMID 35271311]; PSMD9 (BioGRID) [PMID 22863883]; PTGES3 (BioGRID) [PMID 35271311]; PTGR2 (BioGRID) [PMID 35831314]; PYGB (IntAct/BioGRID) [PMID 25416956, 25910212, 32296183, 33961781].
PYGL interacts with PYGM (IntAct/BioGRID) [PMID 32296183]; RAD23A (BioGRID) [PMID 22863883]; RIPK3 (BioGRID) [PMID 19498109, 21903422]; RMC1 (IntAct/BioGRID) [PMID 33144569]; RPGRIP1L (IntAct/BioGRID) [PMID 26638075]; RUFY1 (BioGRID) [PMID 36282215]; SAR1B (BioGRID) [PMID 35271311]; SCLT1 (IntAct/BioGRID) [PMID 26638075]; SENP3 (BioGRID) [PMID 26511642]; SIRT7 (BioGRID) [PMID 22586326]; SLC16A11 (IntAct) [PMID 28666119]; SNCA (BioGRID) [PMID 36634849]; SND1 (IntAct/BioGRID) [PMID 27173435]; SNRPB2 (IntAct/BioGRID) [PMID 27173435]; STAT1 (IntAct) [PMID 26966684]; STAU1 (BioGRID) [PMID 23125841]; STBD1 (BioGRID) [PMID 33961781]; SUZ12 (IntAct) [PMID 35016035]; TAGLN (IntAct) [PMID 32774160]; TBCE (BioGRID) [PMID 22863883]; TEX101 (IntAct/BioGRID) [PMID 30097533]; TP53 (IntAct/BioGRID) [PMID 32807901, 34591642]; TRAP1 (IntAct/BioGRID) [PMID 27173435]; TRAPPC11 (BioGRID) [PMID 35271311]; TRIM14 (BioGRID) [PMID 29053956].
PYGL interacts with TRIM33 (BioGRID) [PMID 36261009]; TRIM67 (BioGRID) [PMID 36215168]; TRNT1 (BioGRID) [PMID 22863883]; UBC (BioGRID) [PMID 16196087, 33141564]; UBE2M (BioGRID) [PMID 28581483]; UBE2N (IntAct/BioGRID) [PMID 27173435]; USP19 (IntAct/BioGRID) [PMID 19615732]; VIRMA (BioGRID) [PMID 29507755]; ZDHHC5 (IntAct) [PMID 31402609]; ZFP41 (IntAct/BioGRID) [PMID 26186194, 28514442, 33961781]; ZRANB1 (BioGRID) [PMID 35944360].